Organism: Homo sapiens
Source: Harmonizome dataset GeneRIF Biological Term Annotations
Set type: biological term
Association: gene-biological term associations from literature-supported statements describing functions of genes
Measurement: association by literature curation

Genes (47):
- GHSR (growth hormone secretagogue receptor)
- MIR130A (microRNA 130a)
- ADRB2 (adrenoceptor beta 2)
- CNR1 (cannabinoid receptor 1)
- AGT (angiotensinogen)
- VCAM1 (vascular cell adhesion molecule 1)
- KCNE1 (potassium voltage-gated channel subfamily E regulatory subunit 1)
- ADRB1 (adrenoceptor beta 1)
- CAPN1 (calpain 1)
- ALMS1 (ALMS1 centrosome and basal body associated protein)
- NQO1 (NAD(P)H quinone dehydrogenase 1)
- CXCL12 (C-X-C motif chemokine ligand 12)
- NPPA (natriuretic peptide A)
- IL33 (interleukin 33)
- MIR508 (microRNA 508)
- ATP2A2 (ATPase sarcoplasmic/endoplasmic reticulum Ca2+ transporting 2)
- ADORA2A (adenosine A2a receptor)
- ADM (adrenomedullin)
- POLB (DNA polymerase beta)
- FABP3 (fatty acid binding protein 3)
- MUC16 (mucin 16, cell surface associated)
- ACE (angiotensin I converting enzyme)
- GIT2 (GIT ArfGAP 2)
- CCR2 (C-C motif chemokine receptor 2)
- CCL2 (C-C motif chemokine ligand 2)
- NOS2 (nitric oxide synthase 2)
- GHRL (ghrelin and obestatin prepropeptide)
- NPPB (natriuretic peptide B)
- IGFBP1 (insulin like growth factor binding protein 1)
- AGTR1 (angiotensin II receptor type 1)
- CBR3 (carbonyl reductase 3)
- MIR494 (microRNA 494)
- MIR126 (microRNA 126)
- CNR2 (cannabinoid receptor 2)
- TNF (tumor necrosis factor)
- PRL (prolactin)
- CRIM1 (cysteine rich transmembrane BMP regulator 1)
- KCNQ1 (potassium voltage-gated channel subfamily Q member 1)
- CASQ2 (calsequestrin 2)
- CD40LG (CD40 ligand)
- NOS1AP (nitric oxide synthase 1 adaptor protein)
- EDN1 (endothelin 1)
- UTS2 (urotensin 2)
- MIR665 (microRNA 665)
- NOS3 (nitric oxide synthase 3)
- PPP3CA (protein phosphatase 3 catalytic subunit alpha)
- NUP85 (nucleoporin 85)

Gene set: chf
Heart failure caused by dysfunction of the MYOCARDIUM, leading to defective cardiac emptying (contraction) or filling (relaxation).. Failure of the heart to pump a sufficient amount of blood to meet the needs of the body tissues, resulting in tissue congestion and edema. Signs and symptoms include shortness of breath, pitting edema, enlarged tender liver, engorged neck veins, and pulmonary rales.|Heart failure involving the LEFT VENTRICLE.|Heart failure involving the RIGHT VENTRICLE.|A heterogeneous condition in which the heart is unable to pump out sufficient blood to meet the metabolic need of the body. Heart failure can be caused by structural defects, functional abnormalities (VENTRICULAR DYSFUNCTION), or a sudden overload beyond its capacity. Chronic heart failure is more common than acute heart failure which results from sudden insult to cardiac function, such as MYOCARDIAL INFARCTION.|1. inadequacy of the heart so that as a pump it fails to maintain the circulation of blood, with the result that congestion and edema develop in the tissues; SEE ALSO forward heart failure, backward heart failure, right ventricular failure, left ventricular failure. SYN cardiac failure, cardiac insufficiency, congestive heart failure, myocardial insufficiency. 2. resulting clinical syndromes including shortness of breath, pitting edema, enlarged tender liver, engorged neck veins, and pulmonary rales in various combinations.|Heart failure accompanied by EDEMA, such as swelling of the legs and ankles and congestion in the lungs. (Experimental Factor Ontology, EFO_0000373)
